BARHL2 (BarH like homeobox 2)
Homo sapiens, ChEA3 tissue library, endocrine glands

Content: genes co-expressed with the factor in samples of this tissue

Co-expressed genes (300):
OR2J1, RP11-575M4.1, IGLVIV-65, RP11-21C4.5, XTBD1P2, RP11-313H3.1, VN1R66P, OR4A43P, SPATA31A5, RP11-572P18.2, RP11-782K4.1, OR5J2, IFNWP18, RP11-666A1.7, SLC2A7, TSPY14P, AC004941.5, RP11-1H15.1, TCP10L2, RP11-304C16.3, OR7E26P, IFNWP9, TBC1D3P1, RP11-146F11.3, ACTL7B,
UGT2A3, KRT8P21, RP11-350E12.4, RP11-344L21.1, RP3-520B18.1, RP11-33I11.3, RPSAP24, CH507-254M2.4, RP11-184I16.3, KRT3, FAM90A23, AC092106.2, NANOGNBP3, ACTR3BP5, CH17-60O17.4, AC080002.1, CTC-830E23.1, AC012078.2, A3GALT2, RP11-88E18.1, RPL23AP19, C20orf202, CENPVL3, CENPVL1, RP11-141O19.1,
RP11-526K21.2, SPATA31A6, RAP2CP1, VAX2, TCP10L3, RP11-39E3.4, TNRC18P2, LRRC37A14P, FXYD7, CYP4F23P, CH507-145C22.2, NDUFB4P12, RBMX2P3, LLPHP2, RP3-522P13.2, CICP4, RP5-837M10.1, RPL12P23, SCB-64M4.1, RP11-412B14.2, AK3P5, ILF2P2, TBC1D3F, RP11-613E4.5, AQP12A,
KB-1205A7.1, RP11-701I24.1, HIPK4, RRH, GSTA5, MAGEA13P, HSPA8P7, RP11-473O4.1, TBC1D3E, DKK4, TMEM190, SEPTIN7P7, HNRNPA3P3, PSMC1P7, OR10V3P, OR2D2, RP11-680E19.2, ATP5MC1P6, RFPL2, RP11-571M6.15, LRRC63, CTA-313A17.2, HNRNPCP1, TREML2, PTGES3P2,
RPL12P29, AC007283.4, RPL10AP3, RP11-214J9.1, DNAJC19P5, ALG1L9P, TMSB4Y, FAM90A24, UPF3AP3, RP11-798G7.4, RP11-54I5.1, CHST13, AC006014.7, CH507-9B2.4, RP11-434D2.11, EIF5AP4, RP4-718P11.1, UPK2, RP11-995C19.2, OR51I2, RIPPLY2, LRRC37A11P, LRRC73, RP11-5P22.1, CTXN2,
F11, FCER2, PEBP1P3, LYG2, AC069513.1, DAP3P2, RFLNA, GAPDHP42, RP11-530A18.1, GABRR2, CTD-2318O12.1, ABHD17AP3, NKAPL, AC243945.1, ZFP57, RARRES2P1, GCK, TSNAXIP1, FDPSP4, KRT18P41, DDX55P1, TMEM53, KRT8P36, PARP4P2, KRT19P1,
PRIMA1, RP11-586E1.1, ACTG1P18, INSL3, OTOF, SLC22A1, DUX4L17, SMIM35, ERG28, P2RX6, ACTL10, AC124914.3, SLC47A1P1, TBC1D3P2, AC108925.1, FAM86B2, POLRMTP1, GLIPR1L1, FAHD2B, TMEM185AP1, IGHVII-28-2, TAS1R3, KRT8P44, RP11-111H13.1, RP11-823P9.3,
OR4F3, TBC1D3D, FAM90A15, ST13P11, REXO1L6P, CASTOR1, CNFN, REXO1L2P, EIF4BP6, KCNJ5-AS1, RBM22P3, EIF3LP3, AZIN2, CTD-3187F8.12, GALK1, MVD, RP11-275F13.3, HNRNPMP1, CD72, CTD-2651B20.4, HNRNPLP1, AP000349.1, AP000349.2, RP11-57B24.1, RPSAP3,
GTF2H4, AC144838.3, LRRFIP1P1, CTD-3214H19.16, MTND2P32, RUFY4, AF277315.13, CPLX1, LSS, XXBAC-BPG111L9.8, LIPT2, SYPL2, HOXD11, WNT11, WNT8B, NDUFB9P1, CTD-2518G19.1, APOM, C1orf159, EXOSC5, DHX58, RP11-144C15.1, ZNF408, SPDYE10, RP4-614C10.3,
FAM90A13, NPM1P21, RGS17P1, RP4-814D15.2, KATNB1, ZFHX2, MADCAM1, AC112497.1, IL1R2, EBP, LAGE3P1, TRIM17, SULT1A1, NDUFC1, PSTPIP1, FDPS, AC002398.9, GJC3, RP11-38C17.1, SF3A3P2, ISOC2, BCAN, TMEM97, MAT1A, FADS1,
RP11-347J14.4, UGT2B4, RP11-15J10.1, LBHD1, DUSP9, RP11-468E2.6, RP11-195B21.3, RP11-549A6.1, GOLGA8IP, URAHP, CALHM1, TBC1D3, CDK5RAP1, ETV2, NMRAL1, STRADA, CT476828.20, B9D2, SDF2, CPB2, CDIP1, ENDOV, C1orf53, FAM185BP, RFT1,
AC027612.3, RP6-159A1.2, EMC9, RP5-1022E24.6, C10orf53, VSX2, GRM4, HES6, SLC5A6, UPF3AP2, TRIM26BP, ZNF232, ZNF541, CHEK2P2, TMEM52, ROGDI, TPM3P4, CTNND2, MUM1, NPAS1, ACD, RAB9B, CTA-242H14.1, LRRC23, DLK1
